ALDH1L2 (Homo sapiens): relations recorded in curated interaction databases

ALDH1L2 interacts with ALDH1L1 (IntAct/BioGRID) [PMID 28514442, 33961781]; ANLN (BioGRID) [PMID 31586073]; ATP5MG (BioGRID) [PMID 24981860]; BAP1 (BioGRID) [PMID 34591877]; BCAR1 (BioGRID) [PMID 33001583]; C1QBP (BioGRID) [PMID 32877691]; CCNF (BioGRID) [PMID 36114006]; CFTR (IntAct) [PMID 36012204]; CHD8 (IntAct/BioGRID) [PMID 26496610]; CLPP (BioGRID) [PMID 31056398, 32628020]; CLUAP1 (BioGRID) [PMID 29615496]; CRYAA (BioGRID) [PMID 24453475]; FAS (BioGRID) [PMID 26186194]; FZR1 (BioGRID) [PMID 33306668]; GBE1 (BioGRID) [PMID 35831314]; GRWD1 (BioGRID) [PMID 29991511]; HSCB (IntAct/BioGRID) [PMID 28380382]; HTT (IntAct) [PMID 32814053]; IMMP2L (IntAct/BioGRID) [PMID 31617661]; INTS14 (BioGRID) [PMID 26186194]; MRPL58 (IntAct/BioGRID) [PMID 20186120]; MYCBP2 (BioGRID) [PMID 26186194]; ODF2 (IntAct) [PMID 35709258]; OTULIN (BioGRID) [PMID 36398858]; PDHA1 (BioGRID) [PMID 34079125].
ALDH1L2 interacts with PHB1 (BioGRID) [PMID 27025967]; POLA1 (BioGRID) [PMID 26186194]; PTX3 (BioGRID) [PMID 33961781]; RHOG (BioGRID) [PMID 31871319]; RIPK1 (BioGRID) [PMID 35831314]; SIRT4 (IntAct) [PMID 25525879]; SUGT1 (IntAct/BioGRID) [PMID 26186194, 28514442, 33961781]; TMEM25 (BioGRID) [PMID 26186194]; TRIM25 (BioGRID) [PMID 29117863]; TRIM67 (BioGRID) [PMID 36215168]; TTC5 (BioGRID) [PMID 26186194]; TUBA1A (BioGRID) [PMID 26186194]; TUBGCP4 (IntAct/BioGRID) [PMID 24981860]; UBQLN2 (BioGRID) [PMID 30442662]; WDR11 (IntAct/BioGRID) [PMID 26186194, 28514442, 33961781].